Organism: Nakaseomyces glabratus CBS 138
Source: Gene Ontology annotations
Aspect: cellular component
Evidence codes: IEA electronic annotation

Genes annotated directly (1):
- CBF3D: part of, IEA

GO term: single-stranded DNA-dependent ATP-dependent DNA helicase complex
A protein complex that possesses single-stranded DNA-dependent DNA helicase activity.
Identifier: GO:0017117
Synonyms: ssDNA-dependent ATP-dependent DNA helicase complex
Parent terms: is a DNA helicase complex
